Organism: Homo sapiens
Source: miEAA, miRTarBase mature

microRNAs (1):
hsa-miR-484

microRNA set: NDUFA13
